SYAP1 (Homo sapiens): relations recorded in curated interaction databases

SYAP1 interacts with AATK (IntAct/BioGRID) [PMID 35384245]; ACE2 (BioGRID) [PMID 34709727]; ADIPOQ (IntAct/BioGRID) [PMID 32296183]; AKAP1 (BioGRID) [PMID 34079125]; ALK (IntAct/BioGRID) [PMID 35384245]; ANPEP (BioGRID) [PMID 34709727]; ATAD1 (BioGRID) [PMID 35271311]; ATG2A (IntAct) [PMID 31412244]; ATP2A1 (BioGRID) [PMID 34079125]; B3GAT1 (BioGRID) [PMID 34079125]; BAG2 (BioGRID) [PMID 33961781]; BAP1 (BioGRID) [PMID 35446349]; BCAP31 (BioGRID) [PMID 34079125]; BET1 (IntAct/BioGRID) [PMID 29568061]; BIRC3 (BioGRID) [PMID 30948266]; CANX (IntAct/BioGRID) [PMID 29568061]; CBX3 (BioGRID) [PMID 26344197]; CCDC6 (BioGRID) [PMID 32062451, 35384245]; CCNF (BioGRID) [PMID 36114006]; CDC42 (BioGRID) [PMID 31871319]; CDH1 (BioGRID) [PMID 25468996]; CERS2 (BioGRID) [PMID 33961781]; CFTR (IntAct) [PMID 36012204]; CKAP4 (BioGRID) [PMID 34079125]; CLEC4E (BioGRID) [PMID 34709727].
SYAP1 interacts with COX14 (IntAct/BioGRID) [PMID 29568061]; CYP1A1 (IntAct/BioGRID) [PMID 28514442, 33961781]; DCAF15 (BioGRID) [PMID 31452512]; DERL1 (BioGRID) [PMID 34079125]; DHX38 (BioGRID) [PMID 35831314]; EBAG9 (BioGRID) [PMID 34079125]; ELOVL5 (BioGRID) [PMID 34079125]; EMD (BioGRID) [PMID 34079125]; EPHA8 (IntAct/BioGRID) [PMID 35384245]; ERGIC2 (BioGRID) [PMID 34079125]; ETF1 (BioGRID) [PMID 26344197]; EZR (IntAct/BioGRID) [PMID 29568061]; FGB (IntAct/BioGRID) [PMID 28514442, 33961781]; FGFR1 (IntAct/BioGRID) [PMID 35384245]; FGFR3 (IntAct/BioGRID) [PMID 35384245]; FGFR4 (IntAct/BioGRID) [PMID 35384245]; FIS1 (BioGRID) [PMID 32877691]; FURIN (BioGRID) [PMID 34709727]; GJD3 (BioGRID) [PMID 34079125]; GPR107 (BioGRID) [PMID 35271311]; GSK3A (BioGRID) [PMID 36779422]; GSK3B (BioGRID) [PMID 36779422]; HRAS (IntAct) [PMID 30194290]; HSD17B11 (BioGRID) [PMID 34079125]; HSD3B7 (BioGRID) [PMID 34079125].
SYAP1 interacts with IFITM1 (BioGRID) [PMID 34709727]; IFITM3 (BioGRID) [PMID 34709727]; IGF1R (IntAct/BioGRID) [PMID 35384245]; INSR (IntAct/BioGRID) [PMID 35384245]; KRAS (IntAct/BioGRID) [PMID 30194290, 34079125]; LAMP2 (BioGRID) [PMID 34079125]; LAMP3 (BioGRID) [PMID 34079125]; LAMTOR1 (BioGRID) [PMID 34079125]; LNPK (BioGRID) [PMID 34079125]; LRRC59 (BioGRID) [PMID 34079125]; LTK (IntAct/BioGRID) [PMID 35384245]; MAPK6 (IntAct/BioGRID) [PMID 26972000]; MED25 (BioGRID) [PMID 35271311]; MFN1 (BioGRID) [PMID 35271311]; MGST3 (IntAct/BioGRID) [PMID 29568061]; MIP (IntAct/BioGRID) [PMID 32296183]; MIRLET7A1 (BioGRID) [PMID 25457611]; MTCH2 (BioGRID) [PMID 32877691]; NAA40 (BioGRID) [PMID 33916271]; NDN (IntAct/BioGRID) [PMID 32529326]; NRAS (IntAct/BioGRID) [PMID 30194290]; NTRK3 (IntAct/BioGRID) [PMID 35384245]; NUBP1 (BioGRID) [PMID 33961781]; OCIAD1 (BioGRID) [PMID 32877691]; OGT (BioGRID) [PMID 32994395].
SYAP1 interacts with OTUB1 (IntAct) [PMID 26752685]; PCM1 (BioGRID) [PMID 32062451, 35384245]; PEX14 (BioGRID) [PMID 34079125]; PIN1 (IntAct/BioGRID) [PMID 28514442, 33961781]; PLGRKT (IntAct/BioGRID) [PMID 29568061]; POT1 (IntAct/BioGRID) [PMID 21044950]; PRPS2 (BioGRID) [PMID 33961781]; PSMA5 (BioGRID) [PMID 22939629]; PSMB4 (BioGRID) [PMID 22939629]; PSMB7 (BioGRID) [PMID 22939629]; PSMD6 (BioGRID) [PMID 26344197]; PTPN1 (BioGRID) [PMID 32877691]; PTPN11 (IntAct) [PMID 35384245]; PTPRA (BioGRID) [PMID 32062451]; PTRH2 (BioGRID) [PMID 29568061]; RAB11A (BioGRID) [PMID 34079125, 37232246]; RAB3B (BioGRID) [PMID 34079125]; RAB5A (BioGRID) [PMID 34079125]; RAB9A (BioGRID) [PMID 34079125]; RAC1 (BioGRID) [PMID 31871319]; RAC2 (BioGRID) [PMID 31871319]; REEP5 (BioGRID) [PMID 34079125]; RET (IntAct/BioGRID) [PMID 32062451, 35384245]; RHOA (BioGRID) [PMID 31871319]; RHOD (BioGRID) [PMID 31871319].
SYAP1 interacts with RHOF (BioGRID) [PMID 31871319]; RHOG (BioGRID) [PMID 31871319]; RND2 (BioGRID) [PMID 31871319]; RNF43 (BioGRID) [PMID 34702444]; RPL35A (BioGRID) [PMID 33961781]; RPN1 (BioGRID) [PMID 34079125]; RPN2 (BioGRID) [PMID 34079125]; SCO1 (IntAct/BioGRID) [PMID 29568061]; SCYL3 (BioGRID) [PMID 35271311]; SEC61B (BioGRID) [PMID 32788342, 34079125]; SEC62 (BioGRID) [PMID 34079125]; SERPINB2 (IntAct/BioGRID) [PMID 28514442, 33961781]; SFXN1 (IntAct/BioGRID) [PMID 29568061]; SLC25A46 (BioGRID) [PMID 32877691]; SLC39A1 (IntAct/BioGRID) [PMID 28514442]; SNRNP27 (IntAct/BioGRID) [PMID 28514442, 33961781]; SSR1 (BioGRID) [PMID 34079125]; STAU1 (BioGRID) [PMID 36232890]; STIM1 (BioGRID) [PMID 34079125]; STX4 (BioGRID) [PMID 34079125]; STX6 (BioGRID) [PMID 34079125]; STX7 (BioGRID) [PMID 34079125]; SYVN1 (BioGRID) [PMID 31056421]; TAS2R41 (IntAct/BioGRID) [PMID 28514442, 33961781]; TGOLN2 (IntAct/BioGRID) [PMID 29568061].
SYAP1 interacts with THRA (IntAct/BioGRID) [PMID 32296183]; TIPARP (BioGRID) [PMID 35439318]; TM9SF2 (BioGRID) [PMID 35271311]; TMEM216 (IntAct/BioGRID) [PMID 26638075]; TMPRSS11B (BioGRID) [PMID 34709727]; TMT1A (BioGRID) [PMID 34079125]; TNFRSF10C (IntAct/BioGRID) [PMID 32296183]; TOMM20 (IntAct/BioGRID) [PMID 29568061]; TOMM22 (IntAct/BioGRID) [PMID 29568061]; TRIM67 (BioGRID) [PMID 36215168]; UBE3A (BioGRID) [PMID 35831314]; USP47 (IntAct/BioGRID) [PMID 28514442, 33961781]; XPO1 (BioGRID) [PMID 26673895]; ZDHHC5 (IntAct) [PMID 31402609]; ZFPL1 (IntAct/BioGRID) [PMID 32296183, 34079125].